FOSL2 (FOS like 2, AP-1 transcription factor subunit)
Homo sapiens, ChEA3 tissue library, innate immunity

Content: genes co-expressed with the factor in samples of this tissue

Co-expressed genes (300):
CSRNP1, SNAI1, JUNB, KLF9, GADD45B, TIPARP, JOSD1, NDEL1, ZFP36, MAP3K8, STX11, CHMP1B, NR4A2, TAMALIN, PFKFB3, SMAD7, MIDN, SOCS3, HES1, NR4A1, RABGEF1, DYRK3, ICAM1, ARL5B, NFKBIA,
MAMLD1, FOSB, DUSP2, ARID5A, THAP2, TNFAIP3, LCP2, GMEB2, RELA, TP53INP2, ZC3H12A, BCL3, ELL, PIM3, TICAM1, ELK1, TJP2, PTPN1, HIVEP2, PPP1R15B, ETS2, RIPK1, PER1, TNFAIP8, ANKLE2,
SMIM3, REC8, FEM1C, CDK16, EHD1, RASSF5, GPR183, SBNO2, ZBTB43, SOD2, MMP19, SAV1, SLCO3A1, TRIP10, MB21D2, GPR132, BHLHE40, PDE4B, PNRC1, IL10, NAMPT, RNF19B, NFKB2, KLF4, CH17-472G23.4,
PTGS2, TNFSF9, INSIG1, IER5, TGIF1, CEBPD, CYRIA, AMPD3, SPSB1, CCL4, IRAK2, PLK3, WTAP, ADORA2A, ELOVL7, TNIP1, RP11-465B22.3, KMO, MSLN, PLAUR, KDM7A, MEFV, WI2-1896O14.1, SIK3, PTGES3P1,
SNN, TRAF3IP2, TNIP3, LITAF, STAT4, MAP2K3, ASTL, NRARP, RBBP8, AREG, DNAJB6, IL1R1, MCL1, IL4R, RNF149, CFAP99, NOCT, RHCG, SPATA2, NIPAL4, FNIP2, RIPK2, SLC25A28, ELF4, HLX,
GTPBP1, NECTIN2, TRAF1, PRDM8, CLCF1, TP53BP2, RIPOR3, CCDC9, CCNL1, PDE2A, OSER1, N4BP2L1, EREG, ACOX3, B4GALT5, TMEM217, IER3, IL7, FOXO3, IL1RN, TMEM63B, C11orf96, MAFK, TMEM185B, CMAHP,
YBX3, HES4, UBE2D1, ADA, CYLD, SMURF1, PANX1, BANP, PPTC7, RND1, RHOU, CCL3, CFAP144P2, ATF3, SOCS1, CDKN1A, ARFGAP3, PPP3CC, SLAMF1, HCAR2, ZNF276, SSTR2, PML, NEURL3, G0S2,
GPAT4, ACTN2, NFKBIZ, ABTB2, IL15, MXD1, VPS9D1, CDKN2B, SGPP2, TRIM25, HS3ST3B1, SDC4, KRT8P42, ELL2, MGAM, SCN1B, PIM1, GRAMD1A, STRIP2, IL15RA, RASL11A, STX5, ZC3HAV1, ZNF277, PTX3,
RP11-274B21.3, YRDC, PELI1, STARD8, GPRC5A, HAS1, ZBTB42, TNIP2, BCL2A1, SLCO4A1, ZHX2, RBM7, RBM22, DNAJB9, GALR2, NR4A3, TRIM26, CCL4L2, RASD2, LACTB, DCP1A, SLC7A5, DLL1, LRRFIP2, ITPKC,
GGN, SLAMF7, GARIN4, NDST2, RILPL2, CHMP4B, SERPINB2, SLC41A2, CD44, PDE4DIP, OASL, BACH1, GJB2, AC013461.1, SNX9, PLAGL2, BMP6, KBTBD2, PRKAG2, FKRP, TLNRD1, CTD-3088G3.8, C11orf91, RP11-12A2.1, RP11-274B21.12,
SPHK1, RUNX1, DDX60L, B4GALT1, PALM2AKAP2, EMD, PPP4R1L, TNF, NOD1, IL27, RHBDF2, NINJ1, AC112198.1, CCRL2, RAPGEF2, SUSD6, RPSAP50, PIGA, RNF122, TRMT44, ERO1B, WBP4, DRAM1, KRT8P31, ABI1,
CCL3L3, ARL8B, FFAR3, MCTP1, CCNJ, ZNRF2, HPN, USP12, R3HDM4, GTF2B, SLC9A8, RELT, ST3GAL4, FAM107B, CHST7, TNFAIP2, LRP12, PGS1, MICALL1, HELZ2, DUSP10, AC010980.2, LRRC32, STAT5A, PHLDA2
